Thioridazine
Homo sapiens, Harmonizome dataset HMDB Metabolites of Enzymes

A phenothiazine derivative having a methylsulfanyl subsitituent at the 2-position and a (1-methylpiperidin-2-yl)ethyl] group at the N-10 position. (Chemical Entities of Biological Interest Ontology, CHEBI_9566)

Link: http://www.hmdb.ca/metabolites/HMDB14817
Set type: metabolite
Association: protein-metabolite associations by manual literature curation
Measurement: association by literature curation

Genes (12):
ADRA1A, ADRA1B, CYP1A2, CYP2C19, CYP2C8, CYP2C9, CYP2D6, CYP2E1, DRD1, DRD2, HTR2A, KCNH2
